Organism: Schizosaccharomyces pombe
Source: Gene Ontology annotations
Aspect: cellular component
Evidence codes: ISO sequence orthology

Genes annotated directly (2):
- uap56 (TREX complex subunit, ATP-dependent RNA helicase Uap56): part of, ISO
- mlo3 (RNA-binding protein Mlo3): part of, ISO

Further genes annotated to more specific terms (6):
tho2, tho7, tho5, tho4, tho3, tho1

GO term: transcription export complex
The transcription export (TREX) complex couples transcription elongation by RNA polymerase II to mRNA export. The complex associates with the polymerase and travels with it along the length of the transcribed gene. TREX is composed of the THO transcription elongation complex as well as other proteins that couple THO to mRNA export proteins. The TREX complex is known to be found in a wide range of eukaryotes, including S. cerevisiae and metazoans.
Identifier: GO:0000346
Synonyms: TREX complex
Parent terms: is a nuclear protein-containing complex
Child terms with annotated genes: THO complex part of transcription export complex (6)
